regulation of dendrite development (GO:0050773)
Drosophila melanogaster, FlyEnrichr library GO Biological Process GeneRIF Predicted zscore

Set type: genes predicted for the term from their co-expression with genes already linked to it

Genes (87):
- Hr3 (Hormone receptor 3)
- Ace (Acetylcholine esterase)
- robo3 (roundabout 3)
- Ten-a (Tenascin accessory)
- Pka-C1 (Protein kinase, cAMP-dependent, catalytic subunit 1)
- unc-13 (unc-13)
- toy (twin of eyeless)
- CaMKII (Calcium/calmodulin-dependent protein kinase II)
- TBPH (TAR DNA-binding protein-43 homolog)
- Nlg3 (Neuroligin 3)
- Sema2b (Semaphorin 2b)
- bun (bunched)
- Lar (Leukocyte-antigen-related-like)
- bves (bves)
- bchs (blue cheese)
- miple1 (midkine and pleiotrophin 1)
- Pvf3 (PDGF- and VEGF-related factor 3)
- sd (scalloped)
- Appl (beta amyloid protein precursor-like)
- Wnt5 (Wnt oncogene analog 5)
- Nlg2 (Neuroligin 2)
- Schip1 (Schwannomin interacting protein 1)
- Eip75B (Ecdysone-induced protein 75B)
- side (sidestep)
- PlexB (Plexin B)
- Ephrin (ephrin)
- dlg1 (discs large 1)
- Sema1a (Semaphorin 1a)
- chn (charlatan)
- Fak (Focal adhesion kinase)
- Mkp3 (Mitogen-activated protein kinase phosphatase 3)
- unc-5 (unc-5)
- Sxl (Sex lethal)
- Octalpha2R (alpha2-adrenergic-like octopamine receptor)
- S6kII (Ribosomal protein S6 kinase II)
- Psi (P-element somatic inhibitor)
- wdb (widerborst)
- Nrx-1 (Neurexin 1)
- mei-P26 (meiotic P26)
- 2mit (2mit)
- Sik2 (Salt-inducible kinase 2)
- EcR (Ecdysone receptor)
- Lrrk (Leucine-rich repeat kinase)
- CASK (CASK)
- DIP2 (DISCO Interacting Protein 2)
- eIF4EHP (eukaryotic translation initiation factor 4E homologous protein)
- Gprk2 (G protein-coupled receptor kinase 2)
- Galphao (G protein alpha subunit o)
- SoxN (SoxNeuro)
- pod1 (pod1 coronin)
- tara (taranis)
- Rbfox1 (RNA-binding Fox protein 1)
- RhoGAPp190 (Rho GTPase activating protein p190)
- mGluR (metabotropic Glutamate Receptor)
- CadN (Cadherin-N)
- spen (split ends)
- Eph (Eph receptor tyrosine kinase)
- pan (pangolin)
- Nf1 (Neurofibromin 1)
- aPKC (atypical protein kinase C)
- ctp (cut up)
- rg (rugose)
- Cap-H2 (Chromosome associated protein H2)
- elav (embryonic lethal abnormal vision)
- RabX4 (RabX4)
- AGO1 (Argonaute-1)
- Alk (Anaplastic lymphoma kinase)
- Actbeta (Activin-beta)
- emc (extra macrochaetae)
- Pc (Polycomb)
- pum (pumilio)
- ewg (erect wing)
- ths (thisbe)
- sns (sticks and stones)
- jing (jing)
- mle (maleless)
- Zyx (Zyxin)
- stan (starry night)
- wnd (wallenda)
- Mkk4 (MAP kinase kinase 4)
- robo1 (roundabout 1)
- gogo (golden goal)
- brat (brain tumor)
- fred (friend of echinoid)
- Dscam2 (Down syndrome cell adhesion molecule 2)
- Hs3st-A (Heparan sulfate 3-O sulfotransferase-A)
- tow (target of wingless)
